Disease: Inherited Blood Coagulation Disease
Species: Rattus norvegicus
Database: Rat Genome Database disease ontology annotations
Description: Hemorrhagic and thrombotic disorders that occur as a consequence of inherited abnormalities in blood coagulation.
Identifier: DOID:9002557
Synonyms: hereditary blood coagulation disorders; hereditary coagulation disorder; hereditary coagulation disorders; inherited blood coagulation diseases; inherited blood coagulation disorders; inherited coagulation disorder
Parent terms: is a blood coagulation disease
Child terms with annotated genes: platelet-type bleeding disorder 8 (2); gray platelet syndrome (2); platelet-type bleeding disorder 9 (1); platelet-type bleeding disorder 10 (2); platelet-type bleeding disorder 17 (1); platelet-type bleeding disorder 18 (1); Scott syndrome (1); platelet-type bleeding disorder 15 (2); platelet-type bleeding disorder 20 (1); platelet-type bleeding disorder 3 (1); platelet-type bleeding disorder 11 (1); high molecular weight kininogen deficiency (2); thrombophilia due to activated protein C resistance (4); hereditary combined deficiency of vitamin K-dependent clotting factors (2); factor VIII deficiency (25); hemophilia B (3); von Willebrand's disease (10); factor XIII deficiency (3); factor VII deficiency (2); factor V deficiency (5); Bernard-Soulier syndrome (4); Glanzmann thrombasthenia 1 (4); factor X deficiency (1); factor XI deficiency (1); factor XII deficiency (1); prothrombin deficiency (6); congenital afibrinogenemia (5); Hermansky-Pudlak syndrome (22); antithrombin III deficiency (3); protein C deficiency (6); Familial Platelet Disorder with Associated Myeloid Malignancy (3); Wiskott-Aldrich syndrome (5)
Evidence codes: ISO sequence orthology

Genes annotated directly (3):
- F7 (coagulation factor VII): treatment, ISO PMID:10469179
- Ggcx (gamma-glutamyl carboxylase): ISO PMID:9845520
- Mthfr (methylenetetrahydrofolate reductase): ISO from CTD PMID:17493413

Further genes annotated to more specific terms (98):
Tubb1 Rab38 Kxd1 P2ry12 Rabggta Cfi Cbr3 Dtnbp1 Lman1 Pc Gp6 Kng2 F11 F13a1 Ifng F8em1Sage Hps1 Bloc1s4 F13b Bloc1s3 Serpine1 Vwf<em1Mcwi> F9 Hps4 Plat
Pros1 Slfn14 Cfp F8<em1Mcwi> Fgg Abcb11 Gfi1b Il10 Tgfb1 Wrn F12 F2 Vkorc1 Cd40lg Rab27a C3 Ano6 Cfb Wipf1 Fli1 Proc Runx1 Fcgr2a Cxcr4 Ccl5
Ap3b1 Nbeal2 Washc4 F8m1Ycb Fgb Rasgrp2 Plau Rab38<ru> Atp6ap1 Gp9 Hps6 F3 Itga2 F8 Actn1 Fga Hps5 Ap3d1 Itgb3 C5 Hmox1 Bloc1s6 Bloc1s5 F10 Hps3
Etv6 Foxp3 Pwwp3b Vps33a RT1-Ba Clcn2 Cdh15 Mcfd2 Vwf Mapk10 Itga2b Kng1 Gp1bb Spast Cldn14 Gp1ba F5 Slc7a11 Tfpi Cd36 Acvrl1 Serpinc1 Was
